Organism: Homo sapiens
Source: Enrichr library Rare Diseases GeneRIF Gene Lists
Set type: genes associated with a disease
Resource: https://www.ncbi.nlm.nih.gov/gene/about-generif

Genes (43):
- ACVRL1 (activin A receptor like type 1)
- ADCYAP1 (adenylate cyclase activating polypeptide 1)
- BMP2 (bone morphogenetic protein 2)
- BMP4 (bone morphogenetic protein 4)
- BMPR1A (bone morphogenetic protein receptor type 1A)
- BMPR2 (bone morphogenetic protein receptor type 2)
- CIAO3 (cytosolic iron-sulfur assembly component 3)
- EDN1 (endothelin 1)
- EDNRA (endothelin receptor type A)
- EDNRB (endothelin receptor type B)
- ELN (elastin)
- ENG (endoglin)
- ENTPD1 (ectonucleoside triphosphate diphosphohydrolase 1)
- FBN1 (fibrillin 1)
- FOXF1 (forkhead box F1)
- GJA1 (gap junction protein alpha 1)
- HGF (hepatocyte growth factor)
- HIF1A (hypoxia inducible factor 1 subunit alpha)
- IL6 (interleukin 6)
- JAG1 (jagged canonical Notch ligand 1)
- KCNA5 (potassium voltage-gated channel subfamily A member 5)
- KCNK3 (potassium two pore domain channel subfamily K member 3)
- KIT (KIT proto-oncogene, receptor tyrosine kinase)
- LTBP4 (latent transforming growth factor beta binding protein 4)
- MGP (matrix Gla protein)
- MIR124-1 (microRNA 124-1)
- MIR210 (microRNA 210)
- MIR96 (microRNA 96)
- NKX2-5 (NK2 homeobox 5)
- NKX2-6 (NK2 homeobox 6)
- NOS2 (nitric oxide synthase 2)
- NOS3 (nitric oxide synthase 3)
- NPPB (natriuretic peptide B)
- POU5F1 (POU class 5 homeobox 1)
- RIT1 (Ras like without CAAX 1)
- RTN4 (reticulon 4)
- SMAD9 (SMAD family member 9)
- TGFA (transforming growth factor alpha)
- TNFRSF11B (TNF receptor superfamily member 11b)
- TNFSF15 (TNF superfamily member 15)
- TPH1 (tryptophan hydroxylase 1)
- VEGFA (vascular endothelial growth factor A)
- VWF (von Willebrand factor)

Gene set: Pulmonary artery agenesis
